# Adrenaline and noradrenaline biosynthesis

Organism: Mus musculus
Source: PANTHER Pathway, Enrichment Map gene sets
Note: members projected from human orthologs

Genes (10):
Slc18a1, Slc18a2, Slc6a15, Slc6a16, Slc6a17, Slc6a18, Slc6a19, Slc6a2, Slc6a20a, Slc6a3

Identifier: P00001
